GO0046654 tetrahydrofolate biosynthetic process
Mus musculus, miEAA, miRWalk GO mature

microRNAs (3):
mmu-miR-124-3p, mmu-miR-181b-5p, mmu-miR-362-5p
